# SOX9 (SRY-box transcription factor 9)

Organism: Homo sapiens
Source: ChEA3 tissue library, skin
Content: genes co-expressed with the factor in samples of this tissue

Co-expressed genes (300):
RASSF10, TACSTD2, C1orf116, TMCC3, CXCL16, PLEKHA7, IRF6, CLDN1, F2RL1, CLDN4, SERPINB5, IL1RN, LIPG, IGFL1P1, ZMYND15, UPK3B, ST14, FBP1, KIAA0040, CCL3L1, CCL3L3, ARL14, MPZL2, TJP2, LELP1,
LLNLR-271C9.1, ARTN, SRMS, GPX2, AFAP1L2, GAS2L2, KRT17, HAS3, GJB4, CTC-479C5.6, PHGR1, TRBV6-9, BARX2, SLC39A2, IRGC, CDC50B, C1orf74, SFN, NCF2, CITED4, FERMT1, EZR, CYMP, MYO5B, ALPP,
FAM187B2P, ANO1, SLC6A2, DAPP1, JUP, PRRG4, CDKN2B, OR10S1, EMP1, ALPG, MOB3B, SERPINB13, KLK10, TICAM1, SERPINB2, MEIOSIN, GJB3, WWC1, IVL, MAST4, KPNA7, HS3ST2, MXD1, PLAAT2, LRATD1,
DSG3, SLCO3A1, TMOD3, VPS4B, RP11-402P6.9, KCNK1, TMEM139, PLB1, MMP28, RHOV, SLC31A2, CYB5R1, CEBPE, AC006262.11, ABLIM1, GRHL2, IL1R2, RIPK4, STON2, RP11-95M15.2, PRR15, TRIM29, UGT1A6, KCTD1, CCND2,
BLNK, EPHB3, IGKV1OR2-2, FGF19, LPAR5, DNAJB3P, FGD6, IFNL1, WNT10A, NPNT, EGR3, OTOP2, RAET1L, UGT1A3, PERP, WNT9A, SLC9A2, HES2, NFIB, IFNL3, IL18, VGLL2, PROM2, TBC1D3P7, FAM110C,
TUFT1, HOXC13, CAB39, KIAA1671, GRIP1, IFNL2, GGT2P, KRT6A, MACC1, CCDC6, HACD2, HNRNPA1P33, PGLYRP4, TINCR, OSBP2, PCDH1, TGFA, PTHLH, ZNF861P, RNF43, EDAR, ATP6V0A4, SPINT1, ADRB2, GRHL3,
DOCK9, PRR9, TRBV7-7, BICD2, ARHGEF37, HCAR2, MAL2, RP11-344A7.1, LGALSL, SLC4A11, SOX15, AL450992.6, LSR, OTX1, CDS1, SACK1H, PPP1R13B, RP3-431A14.4, DUOX2, FOXO3, RP11-432M8.8, ADAM8, RP11-1223D19.5, TMBIM1, SLC20A2,
CWH43, SOX7, ATP1B1, MISP, TGM1, WASL, TRIM16, CRIP1P3, SPRR2A, KDM6B, RP11-385D13.1, ADGRF4, PDZD2, XDH, BCAM, NEURL3, NECTIN4, CTNND1, KIAA1217, VWA5A, NDRG2, SRD5A3P1, IRX4, TAB3, MALL,
RP11-342M1.7, UGT1A5, ADIPOR1, SPAG1, IL22RA1, UGT1A8, SOSTDC1, RCOR1, RASD1, SMOX, CLDN7, KLHDC7B, CLTRN, CDH1, BTG2, LLGL2, FOXQ1, CNKSR1, DUOXA1, PLAU, UMODL1, CMIP, CRB3, DSC2, CALR4P,
MUC15, KRT75, IL36R, SH3BGRL2, GATA3, SLC1A3, SPRR2D, KRTAP13-2, RTKN, FGFR2, EFNB2, TJP1, HR, CAST, FEM1B, OR10H1, YBX3, SAMD9, ATL2, PMAIP1, ITM2B, LAD1, B4GALNT3, BNC1, KLF5,
ZBED2, DDR1, GNA15, PELI1, FRMD4B, KDSR, RP11-365P13.6, FZD10, HEPHL1, EGR2, IL36G, FGF11, SOWAHC, SVIL, EPB41L4B, ST6GALNAC2, CAPNS2, SPRR1B, FOXA1, XG, PTPN12, PAK6, TNS4, PIP4K2C, SPIN4,
SIAH2, ABCB11, GSK3B, MYH16, SPRR4, ESRP2, USP43, SH3RF2, EXOC6B, TNFAIP3, CELSR2, SNCG, PNLIPRP3, MYO6, WNT7A, NDFIP2, MYC, SORD, ANKRD22, MFSD6, KRT8, ARHGEF5, C6orf132, DSP, KHSRPP1
